# mmu-miR-24

Organism: Mus musculus
Source: miRecords validated targets

Validated targets (4):
- Bcl2l11 (BCL2 like 11): PMID 21911815
- Smad3 (SMAD family member 3): PMID 19582816
- Smad 4: PMID 19582816
- Smad 5: PMID 19582816
